Organism: Homo sapiens
Source: GenCC gene-disease validity submissions

Genes (1):
- NFKB2 (nuclear factor kappa B subunit 2): moderate (autosomal dominant, Ambry Genetics); definitive (autosomal dominant, ClinGen) PMID:9432973 PMID:9432976; strong (autosomal dominant, Labcorp Genetics (formerly Invitae)) PMID:9314550 PMID:17072328; strong (autosomal dominant, PanelApp Australia) PMID:24140114 PMID:24888602

Disease: immunodeficiency, common variable, 10
Identifier: MONDO:0014260
